# PMC10166855-41593 2023 1315 MOESM6 ESM.xlsx-TDI Tau Vs DMSO Tau DOWN-Table S4 Differentially Expressed Genes DEGs In TDI-8246 Tau Vs DMSO Tau Treatment In iPSC-derived Microglia

Organism: Homo sapiens
Source: Enrichr library Rummagene signatures
Set type: gene sets mined from supplementary tables of open-access papers
Resource: https://rummagene.com/

Labelled down (665):
PLXNA3 ACP2 NAV1 LGALS9 BTG3 LY6E PIM3 EIF2AK2 MACC1 PSMB9 DESI1 TLK2 ZNF208 CARD6 CIITA HIVEP1 SP140L PARP12 BTN2A2 SCN1B EPHB2 LILRB5 PLIN3 FOSL2 OAS1
MVP DRAM1 GADD45G DNAJC7 RRBP1 CASP5 TENT5A NAPA KLF6 SSB CTTNBP2NL ADGRB1 KYNU RAD9A FANCA MCOLN3 ZNF91 LILRA4 MARCKS NFKB1 VRK2 CCL20 TNFSF10 IL36RN MAP3K20
TUBB UBE2L6 SHFL PARP14 PTPN2 H1-2 NR4A2 BTN2A3P SLC38A5 IDO1 TAPBP CMPK2 PLEK CNP ANXA5 KIAA1958 KCTD9 ARHGEF11 SIGLEC1 IFI27L1 LILRB2 SPHK1 GPNMB SP110 IL15RA
RIGI USP11 NLRC5 DAZ2 ATF3 ZWILCH TMEM123 EZH2 CLIC4 PSMC3 UNC93B1 NR1H3 NMI PNRC2 PSAP HACD4 TIFA CLSPN ETV3 APOBEC3F LRCH1 APOL2 PDCD1LG2 RCAN3 CRYBG1
LGALS9B GBP2 ARMCX1 PSMB8 LGALS3BP IFITM2 MELK ZEB2 EBI3 SNX2 SAMTOR DAZL PDGFB PARP8 IL10 PLSCR1 TP53INP2 STIL CPED1 TNIK FBXO6 HS6ST1 ZBTB10 MT2A TENT2
LRRCC1 XAF1 ERP44 ACSL1 UBA7 STAC3 NFE2L3 SLC7A2 LSS PTGER4 SERPING1 HSPB1 ZBTB2 SIGLECL1 PKN3 RND3 CD83 NBN CAST CRY2 TUBB4B DYNLT1 DHX58 ATOSB GRB10
BACH1 PARP10 FOXN2 PTGER2 AKT1S1 OAS2 ACOT9 HESX1 PPM1K RFX5 HRH1 FAM174B LILRA1 WARS1 SIK3 SERPINF1 CHMP5 ZNF880 ETS1 MNDA ELOVL7 ESD PHACTR4 AGTR1 BTN2A1
IFI44L RFTN1 ST3GAL1 FAM168A HK2 FRMD4A C2 AZI2 P2RX4 WSB2 CCR5 MT1X NAMPT GTPBP2 CD47 PLAGL2 CXCL9 AQP9 MYH11 CD80 AIFM2 NTN1 PNPT1 UBE2Z FNIP2
APOBEC3H NCOA4 CD40 GPR137B ARID5A AKAP7 ZMYM5 MED25 DNAJB6 COQ10B CD274 MMP13 RBM47 TRIM25 MX1 PLAGL1 APOBEC3G CDC27 NT5C3A PLEKHM3 TNS3 GPD2 RUMY3 PTPRU RAPGEF2
TLE5 UGP2 RICTOR FKBP5 ZNF729 ENPP2 CTSZ IRF1 PPP1R15A KLF3 TYMP TRIM47 CLTA LILRA6 ZNRF2 TRIB1 TMEM263 ADAMDEC1 ROR2 RTCB HUWE1 WTAP A4GALT FNDC3B EGR2
LILRB1 PARP9 MRPS6 LAP3 EPOP BRCA2 CXCL10 GSDMD SERPINH1 SQOR SNX7 SCAPER GLRX SCO2 CMTR1 TRIM6 NID1 PLCL2 CRISPLD1 RDX TMSB10 TNK2 SENP1 IFI44 NECTIN2
PSME1 TIMD4 CYSTM1 STOM RHOQ SRGAP2 POGLUT3 ELL2 HERC6 JUNB HEXIM1 RAB8A SINHCAF OSBPL1A TMEM44 AMBRA1 ZNF99 CASP7 ARRDC3 OAZ2 SRGN APOL1 RPS6KC1 ROBO1 PELI1
HSD11B1 TRIP6 SNX10 MGLL TRAFD1 LAD1 SLC1A3 NWD2 BLVRA UBR4 SLC35D2 APOBEC3B CTSB NADK DTX3L CDKN2A DLD MITF IFNGR2 GRAMD1A POC1B SLC22A23 ARID5B FCGR3B DAZ1
CALHM6 GTF2F1 BAZ1A P2RX7 HDX ARID3A NCOA7 NUB1 CASP3 ANXA2 CPEB2 FOXF1 GPR132 CFLAR PPP1R18 TGIF2 ZNFX1 DMD SP140 ANKRD12 IFITM1 N4BP1 PYHIN1 DCP1A EBF4
CCL18 VCAN AXL RRAS ANXA2P2 ZCCHC2 S100A11 MYD88 TAP1 TCN2 NOL4L ATP13A2 INKA1 NCK1 HMMR APOL4 PRKD2 NXT2 EPSTI1 NECAP2 CTSS PCGF5 TP53BP2 JAK2 TSPAN33
NHS CCL3L1 ARHGEF10L DAZ3 MASTL APOL3 TMEM106A XRN1 RNF38 SP100 KLHL28 IFIT1 RUFY3 CCL19 CGAS ADA ZNF687 ZMYND8 PLEKHO1 EXOSC10 SLC9A9 B4GALT1 PPP3CC GMPR OSER1
CCDC82 DAZ4 NR3C1 ARID4A BCL2L2 SRI VIM DCAF15 LDLRAD3 MX2 SSTR2 BCL10 PLTP SLC39A14 CASP4 TLR1 FUT4 SGMS1 SDCBP FAM8A1 LGMN STX17 SCYL2 CCL5 ALAS1
BARD1 IRF2 IQGAP2 SYTL4 TNFAIP8 RSAD2 PML RTP4 CCL3L3 PDE4DIP APOBEC3D SMCO4 SPATA13 NR4A3 RGL1 CCR1 TICAM1 ISG20 RHBDF2 IL1RN IRF7 GLMP EPB41L2 UGCG PNRC1
FAM20A ARHGAP10 ZNF107 PTPRO APOL6 RHEBL1 CYP27B1 ORC3 TMEM63A MOV10 DCTN4 TDRD7 IL7R LILRA2 MSR1 H1-10 HELZ2 TRIM26 SPINK1 RUMY2 SOAT1 PKD1L1 HUS1 CFB TBC1D17
KNTC1 NRP2 USP18 GTF2B TLR7 RNF19B LILRA3 ZNF277 MMP2 SAMD9L CFAP161 SGTB STX11 FMN1 CCNK FCGR3A RNF144B MCOLN2 DUSP10 FCAMR TRIP4 TNFSF13B BCL2L13 ELMO2 ULK2
TLNRD1 NPTN DCLRE1B ITGB8 PDGFA RUMY1 CD163 PPA1 IL2RA AFAP1 CYP1B1 BTG1 TMEM219 MARCO MYO1E MYO1G PFKP STAT2 TMEM229B TUBA1C DPYSL2 SAT1 ADTRP PTGS2 FZD5
SLC39A8 IGFBP4 GTPBP1 ATF5 PRRG4 NFE2L2 ADAR PSME2 CBR1 ITGA5 TOM1L1 GYPC SIGLEC24P PATL1 RIPK2 E2F7 BLZF1 H1-0 TMEM62 PLK3 RIPOR1 SLC5A3 TRIP10 ARID4B CD70
PI4K2B AURKA AIDA ZSWIM3 EHD4 SLAMF6 BLTP3A MED13 CTSL IFIH1 CAPN1 TMCC2 RUBCN SCARB2 CTSV OASL C1QB CCDC9 SMARCD1 RABGAP1L IFIT1B RUMY4 DTNBP1 STAT5A GPR156
RELA FBXO10 PLAA TRIM38 DNAAF1 PLEKHF2 IFIT3 ABCC1 USP41P ST3GAL5 RNF213 IFI35 LGALS9C GBP1 BST2 MAML2 ATOX1 CDKN2B SFR1 IFIT2 PLD1 SLC27A3 BATF2 CCL3 TRIM69
TRIM14 SNX6 BMP2K FJX1 STAT1 DNAJA4 TDRKH BIRC2 TUBB6 CNDP2 ISG15 FERMT2 WSB1 BORA MAP3K8 ARL8A PCK2 TBC1D9 BAZ2A KMO STAT3 CPLANE1 UBC BHLHE41 KLF9
RAB3GAP1 B2M SLC25A28 NINJ1 PDGFRL SPATS2L TOR1B NEURL3 FMNL2 LDHB DIP2B SPINDOC LHFPL2 CD44 DDX60 IL12B CASKIN2 SECTM1 IFI27L2 PDE4B STK3 ACOD1 ETS2 AMPD3 IFI27
ABI1 B4GALT5 OAS3 IFITM3 GBP3 RASGEF1B ANXA4 SELL CSNK1G1 GLUL TFEC TRANK1 PHF11 RIN2 CELF1

Study: PMC10166855
